Diamond-Blackfan anemia 8
Danio rerio, Alliance of Genome Resources disease annotations

A Diamond-Blackfan anemia that has material basis in heterozygous mutation in the RPS7 gene on chromosome 2p25.3.

Identifier: DOID:0111881
Synonyms: DBA8; RPS7-RELATED CONDITION; RPS7-related Diamond-Blackfan anemia
Parent terms: is a autosomal dominant disease; is a Diamond-Blackfan anemia
Evidence codes: IEA electronic annotation

Associated genes (1):
- rps7 (ribosomal protein S7): implicated via orthology, IEA based on RPS7 (Hsa)
